Organism: Homo sapiens
Source: miEAA, GO Annotations indirect mature

microRNAs (19):
hsa-miR-7108-3p, hsa-miR-6867-5p, hsa-miR-1292-3p, hsa-miR-4781-3p, hsa-miR-324-3p, hsa-miR-1471, hsa-miR-6887-3p, hsa-miR-223-5p, hsa-miR-567, hsa-miR-548az-5p, hsa-miR-548t-5p, hsa-miR-6882-3p, hsa-miR-147a, hsa-miR-1913, hsa-miR-335-5p, hsa-miR-595, hsa-miR-4313, hsa-miR-6818-5p, hsa-miR-297

microRNA set: negative regulation of ureter smooth muscle cell differentiation (GO:2000062)
